# L-homoserine biosynthetic process

Organism: Candida tropicalis MYA-3404
Source: Gene Ontology annotations
Aspect: biological process
Evidence codes: IEA electronic annotation

The chemical reactions and pathways resulting in the formation of homoserine, alpha-amino-gamma-hydroxybutyric acid.

Genes annotated directly (1):
- HOM6 (homoserine dehydrogenase): acts upstream of or within, IEA

Identifier: GO:0009090
Synonyms: homoserine anabolism; homoserine biosynthesis; homoserine formation; homoserine synthesis
Parent terms: is a amino acid biosynthetic process; is a L-homoserine metabolic process; is a non-proteinogenic amino acid biosynthetic process
